Benign Recurrent Intrahepatic Cholestasis
Homo sapiens, Harmonizome dataset DisGeNET Gene-Disease Associations

Link: https://www.disgenet.org/browser/0/1/0/C0149841
Set type: disease
Association: gene-disease associations curated from genetic association studies
Measurement: genetic association by data aggregation from genome-wide association and other genetic association studies

Genes (7):
ABCB11, ABCB4, ATP8B1, GGT1, GGTLC1, GGTLC3, LOC102724197
